# LHX6 (LIM homeobox 6)

Organism: Homo sapiens
Source: ChEA3 tissue library, all tissues
Content: genes co-expressed with the factor in samples of this tissue

Co-expressed genes (300):
RP11-3B12.4, CTC-527H23.1, SVOP, CTD-2553L13.7, RP11-508N12.3, ZNF603P, ZKSCAN7, RP11-529F4.1, NNAT, MAGEL2, DLX2, PDE1A, MLLT11, ACTG1P1, ATAT1, GDAP1L1, TERF2IP, NSG1, DLX5, RPL7P53, MCTS2, NOC2LP2, PPP2R1A, RTN3, GAD1,
LL0XNC01-240C2.1, SP9, FEZ1, DLX1, TUBB3, SLC32A1, DAGLB, PTTG3P, SSBP2, AFF2, LYG1, RP11-175P19.2, RTN1, NXPH1, RP4-576H24.4, KLHL7, METTL17, RP1-102E24.9, PUF60, TUBB4AP1, TRMT10B, POLR2B, PAFAH1B3, RP11-1074O12.1, SOX6,
NKX2-1, REEP1, MIEF2, MTSS1, CORT, PGAP1, ANKRD46, UBE4B, KIFAP3, WASF1, RSPRY1, ARL4D, STIP1, DLK2, LRRC7, JPT1, NREP, SIAH1, PJA1, TUBB2A, MAP2, CACFD1, VSTM2A, PCDHA2, TAGLN3,
CTB-50E14.5, NRXN3, IGFL3, RUSC2, BMERB1, CRMP1, INA, RP11-404P21.8, VPS45, GSTA4, SOX11, DLX6, MAP1LC3B2, PLPPR2, ST13P12, BMS1P10, DYNC1I2, ELP3, RP11-613C6.4, TUBA1A, ACTG1P11, ACTG1P2, KBTBD7, GOT2P2, BNIP3,
RBFOX2, TAS2R64P, BRINP2, ACTL6B, KATNBL1, NKIRAS2, CD200, CCDC112, RP11-262H14.5, AL049829.1, AKAP6, RAB3A, HMGN1, FXYD6, DNAJC27, ZNF547, NAP1L3, NLGN3, GALNT14, RP11-599B13.6, MACROH2A2, EIF2S3B, PRPF38A, ZNF713, TBCB,
KCNC2, NUDT11, FBXL2, PCDHA8, UCN, EIF4G2, SLC16A14, ITFG1, ARX, GRIN2B, PARP2, PSMB3P2, SLC25A44, GNG2, TDRKH, CEP128, GALNTL6, LHX8, PDZRN4, FAM228A, ATF7IP, DASS-161H22.6, GRIA4, CRYGN, CHTOP,
RAF1, GPR19, RP11-346M5.1, TUBB2BP1, PROKR2, RP11-706O15.8, PHAF1, DBN1, FAM241B, TMEM35A, BRD10, MAGED4B, TMSB15B, MPP2, USP11, ATXN7L3B, JAKMIP2, RP11-514P8.7, SLC6A1, PFN2, ZNF597, RARS2, TRO, RPL19P20, PPP1R3E,
RPS3AP29, RPL13P4, ENOPH1, ACAP2, HSF2, MRPL35, CEP170P1, OR13E1P, NDUFA5, DUSP5P1, KIAA1191, KIF3A, STMN1, C18orf32, ANKRD54, AASDHPPT, ZNF345, SLC19A2, TUBB2B, ZNF18, PHF6, SEC24B, NOL4L, CLASP2, YJU2B,
CNOT8, GOT2P3, AP3M2, SVBP, TRIM36, SETBP1, BLCAP, ZNF462, YWHAQ, RUNX1T1, FAM174A, AC004980.9, HECTD2, NEDD4L, PARD6A, ST8SIA4, PAPSS1, MBIP, MTCH2, PCIF1, AKAP7, TRAPPC2B, KIAA1958, PRH1, SMUG1,
RP11-228M15.1, SNX4, DNAH10OS, NSMCE3, SERINC1, SYT1, ACOT7, EPHA5, NEMF, H2BW2, BZW1P1, KIF3C, RAE1, VIPAS39, PPFIA2, INTS4, SPACDR, MEAF6, HK1, PRKAB1, STXBP1, RNF123, KBTBD4, ZMYM6, NECAP1,
DTD1, PPIEL, ZNF585A, RP11-15K19.2, DPYSL5, MOSPD3, CTC-412M14.5, PDZD11, RXRG, AC138517.4, GPRASP3, UCK1, PAX4, CTD-2062A1.2, VASH2, RP11-475E11.9, BEX4, TUBAP2, LY6H, PPP2R5D, KLC1, TUBBP1, RGS7, NGRN, TOR2A,
DNAJC10, CCDC184, AC007906.1, TSG101, MACROD1, RAB8B, UBQLN2, KLF7, RRAGB, HNRNPH2, NAXD, PMVK, PPP2CA, COP1, RBM18, ATP6V1G2, AC213203.1, RP11-9L18.2, AP000620.1, BAZ2B, ACER1, AK3P3, ST8SIA2, MORF4L2, EID1
